Organism: Saccharomyces cerevisiae
Source: YeastEnrichr library GO Cellular Component 2018
Set type: genes annotated to a Gene Ontology cellular component

Genes (9):
- ESBP6 (Esbp6p)
- MCH2 (Mch2p)
- YPQ2 (Ypq2p)
- RTC2 (cationic amino acid transporter)
- MCH5 (riboflavin transporter)
- VTC5 (Vtc5p)
- ATG22 (Atg22p)
- YPQ1 (cationic amino acid transporter)
- MCH4 (Mch4p)

Gene list: integral component of fungal-type vacuolar membrane (GO:0071627)
